# Adenosine monophosphate

Organism: Homo sapiens
Source: Harmonizome dataset HMDB Metabolites of Enzymes
Set type: metabolite
Association: protein-metabolite associations by manual literature curation
Measurement: association by literature curation

Genes (263):
PDE7A VARS2 RNF8 NUDT9 UBA7 UBR5 UBE2S UBA6 NUDT2 UBE2D4 TARS2 ENTPD8 UBE2W EARS2 UBE3C HERC1 MARS2 PDE6D UBE2O ACSS3 ACSL4 GMPS ACSM5 YARS1 AASDHPPT
SIAH2 NT5C HLCS UBE2Q2 ACSL3 PDE4A ZNRF1 HERC2 UBE2N MARCHF8 DCK BIRC6 NUDT10 UBE4A PDE8B ALDH7A1 LIG4 LARS1 NT5C3A PDE6H AMPD3 SAE1 UBE2G1 PDE4D PDE2A
NARS2 CREB1 PDE1C TRIM33 UHRF1 NUDT12 UBE3B ACSL1 LIG3 HPRT1 UBE4B AK5 SMURF2 DARS2 UBE2Z TPK1 MARCHF6 UBE2U RNF5 NARS1 RNF144B ZNRF2 HUWE1 IARS1 MID1
SLC27A5 AK1 PRPF19 SARS2 QARS ADCY1 VARS1 UBE2J1 AK2 UBA1 MYLIP FHIT UBE2D3 TRPM2 ACSM2A RTCB PRPS1L1 ACSBG2 SEPHS1 DARS1 RTCA STUB1 FARSB MARCHF7 ASNS
MARCHF9 NT5E PDE6G GARS1 TRIM63 WWP2 RARS2 UBE2H ADPRM PYGB CHFR NT5C1B UBE2E3 MIB1 COP1 SMURF1 NUDT11 ASS1 UBR2 IARS2 WARS1 AMFR UBE3A UBE2C CARS2
ACSM6 AACS LRSAM1 PYGM PDE8A AK8 LIG1 NT5C1A RNF128 PRPS2 PDE7B CBL NADSYN1 HARS2 UBE2J2 RNF138 MARCHF2 PDE3A UBE2QL1 UBE2D1 WARS2 BPNT2 TRIP12 UBE2E1 PDE10A
BPNT1 MARCHF10 ACSM1 NEDD4 ADK TKFC TRIM32 CNOT4 UBE2R2 ACSM2B AARS2 UBE2I TRIM25 LNX1 CANT1 PDE11A CCNB1IP1 AK4 LIPT1 ACSS2 FARSA ENTPD3 AASDH NEDD4L CDC34
TARS1 SYVN1 RNF2 PDE4B DZIP3 UBE2E2 TARS3 UBR1 RAD18 UBE2G2 AARS1 ENPP3 MARCHF3 FARS2 MARCHF5 ACSL6 PDE4C GPHN PARS2 CARNS1 MDM2 ENTPD1 ADPGK AK7 SLC27A2
THG1L ENPP1 UBA2 MARCHF1 ACSM4 ACSM3 TRIM5 CBLC TRIM11 NUDT5 RARS1 ACSL5 UBE2L3 EPRS1 AMPD2 UBE2A AMPD1 PDE3B UBE2Q1 ACSBG1 SEPHS2 UBR4 PPCS PDE1A SARS1
ADSL PDE1B NRF1 PDE9A UBE2NL UBE2B MARS1 UBE2T MOCS3 PYGL APRT PDE5A SIAH1 PJA1 LARS2 UBE2F MYCBP2 UBE2L6 UBE2K HINT1 YARS2 TAF9 ACSS1 PON3 RNF20
UBE2D2 FANCL HARS1 NT5M NT5C2 MGRN1 UBE2M PRPS1 CARS1 TOPORS MARCHF4 KARS1 AK3

Link: http://www.hmdb.ca/metabolites/HMDB00045
